Organism: Homo sapiens
Source: Enrichr library Virus-Host PPI P-HIPSTer 2020
Set type: human proteins that interact, or are predicted to interact, with a virus or viral protein
Resource: http://phipster.org/

Genes (20):
ATM, BCS1L, FN1, GRB2, MCM7, PAICS, PCNA, PSMC1, PSMC2, PSMC4, PSMC6, SRC, STAT1, STAT3, TAP2, TERF1, TERF2, TK1, UBC, VCP

Set: Enterovirus A protein 2C
